hypoglossal nerve disease
Rattus norvegicus, Alliance of Genome Resources disease annotations

A glossopharyngeal nerve disease that is located in the hypoglossal nerve (twelfth cranial nerve).

Identifier: DOID:13814
Synonyms: cranial nerve XII diseases; cranial nerve XII disorders; disorder of 12th nerve; disorder of hypoglossal [12th] nerve; disorder of hypoglossal nerve; disorder of XII nerve
Parent terms: is a glossopharyngeal nerve disease
Evidence codes: IEP expression pattern

Associated genes (20):
- Fgfr1 (Fibroblast growth factor receptor 1): marker, IEP PMID:9183688
- Gfra1 (GDNF family receptor alpha 1): marker, IEP PMID:10407179
- Mme (membrane metallo-endopeptidase): marker, IEP PMID:8201016
- Smad2 (SMAD family member 2): marker, IEP PMID:17166487
- Il1r1 (interleukin 1 receptor type 1): marker, IEP PMID:11311987
- Smad4 (SMAD family member 4): marker, IEP PMID:17166487
- Adamts1 (ADAM metallopeptidase with thrombospondin type 1 motif, 1): marker, IEP PMID:11311987
- Mcam (melanoma cell adhesion molecule): marker, IEP PMID:10076889
- Smad1 (SMAD family member 1): marker, IEP PMID:17166487
- Csnk2b (casein kinase 2 beta): marker, IEP PMID:11068334
- Smad7 (SMAD family member 7): marker, IEP PMID:17166487
- Aif1 (allograft inflammatory factor 1): marker, IEP PMID:9698327
- Fgf2 (fibroblast growth factor 2): marker, IEP PMID:9183688
- Prkacb (protein kinase cAMP-activated catalytic subunit beta): marker, IEP PMID:7769990
- Acvr1b (activin A receptor type 1B): marker, IEP PMID:9013782
- Txnrd1 (thioredoxin reductase 1): marker, IEP PMID:19833109
- Smad9 (SMAD family member 9): marker, IEP PMID:17166487
- Smad3 (SMAD family member 3): marker, IEP PMID:17166487
- Ret (ret proto-oncogene): marker, IEP PMID:10407179
- Prkaca (protein kinase cAMP-activated catalytic subunit alpha): marker, IEP PMID:7769990
